Organism: Homo sapiens
Source: Enrichr library Reactome 2022
Set type: genes taking part in a curated pathway
Resource: https://reactome.org/download-data

Genes (48):
- POLR2L (RNA polymerase II, I and III subunit L)
- H2BC12 (H2B clustered histone 12)
- H2BC4 (H2B clustered histone 4)
- H2AC7 (H2A clustered histone 7)
- TERF2IP (TERF2 interacting protein)
- H2AB1 (H2A.B variant histone 1)
- H2AZ2 (H2A.Z variant histone 2)
- H2BC15 (H2B clustered histone 15)
- POT1 (protection of telomeres 1)
- H2BC9 (H2B clustered histone 9)
- H2BC21 (H2B clustered histone 21)
- TINF2 (TERF1 interacting nuclear factor 2)
- ATRX (ATRX chromatin remodeler)
- H2AC14 (H2A clustered histone 14)
- H2AC6 (H2A clustered histone 6)
- H2BC14 (H2B clustered histone 14)
- POLR2D (RNA polymerase II subunit D)
- POLR2B (RNA polymerase II subunit B)
- POLR2C (RNA polymerase II subunit C)
- POLR2I (RNA polymerase II subunit I)
- TERF2 (telomeric repeat binding factor 2)
- H2BC1 (H2B clustered histone 1)
- H2AX (H2A.X variant histone)
- POLR2J (RNA polymerase II subunit J)
- TERF1 (telomeric repeat binding factor 1)
- POLR2K (RNA polymerase II, I and III subunit K)
- H2AJ (H2A.J histone)
- H2BC5 (H2B clustered histone 5)
- H3-4 (H3.4 histone, cluster member)
- H2BC17 (H2B clustered histone 17)
- H2BC11 (H2B clustered histone 11)
- H2BC26 (H2B clustered histone 26)
- H2BC3 (H2B clustered histone 3)
- H2BC13 (H2B clustered histone 13)
- POLR2F (RNA polymerase II, I and III subunit F)
- H2AC20 (H2A clustered histone 20)
- H2AZ1 (H2A.Z variant histone 1)
- H2BC12L (H2B clustered histone 12 like)
- ACD (ACD shelterin complex subunit and telomerase recruitment factor)
- H2AC4 (H2A clustered histone 4)
- H3-3B (H3.3 histone B)
- POLR2E (RNA polymerase II, I and III subunit E)
- POLR2H (RNA polymerase II, I and III subunit H)
- H4C15 (H4 clustered histone 15)
- POLR2G (RNA polymerase II subunit G)
- H2AC19 (H2A clustered histone 19)
- POLR2A (RNA polymerase II subunit A)
- DAXX (death domain associated protein)

Set: Inhibition Of DNA Recombination At Telomere R-HSA-9670095
